primary ciliary dyskinesia 3
Danio rerio, Alliance of Genome Resources disease annotations

A primary ciliary dyskinesia that is characterized by autosomal recessive inheritance with outer dynein arm defect, ciliary akinesia and variable occurence of situs inversus and has material basis in homozygous or compound heterozygous mutation in the DNAH5 gene on chromosome 5p15.

Identifier: DOID:0110599
Synonyms: CILD3; DNAH5-RELATED CONDITION; primary ciliary dyskinesia 3, with or without situs inversus
Parent terms: is a primary ciliary dyskinesia
Evidence codes: IEA electronic annotation

Associated genes (1):
- dnah5 (dynein, axonemal, heavy chain 5): implicated via orthology, IEA based on DNAH5 (Hsa), Dnah5 (Mmu)
